Transcription factor: TCF7L2 (transcription factor 7 like 2)
Species: Homo sapiens
Database: ChEA3 tissue library, other lower GI
Content: genes co-expressed with the factor in samples of this tissue

Co-expressed genes (300):
HOXA6, PDE4A, NR2F1, RAB3IL1, PLAC9, HAND2, PTN, RAB7B, HOXD11, ADISSP, NKX6-2, EMP3, CDIP1, GYPC, TAFA5, CCDC28B, PLEKHA4, APOD, SELENOM, TCEAL3, F10, PDLIM2, DEXI, OSBPL5, ADRA2C,
PPP1R14A, HOXA3, PLPP1, PCBP3, TMEM256-PLSCR3, HOXA10, HNRNPA3P11, SERPINF1, COX7A1, FXYD1, APOC1, C1QTNF1, EBF4, MAP7D3, P3H3, TGFB1I1, GPR161, ZC3HC1, CCR10, RBP1, WNT4, LY6E, CD248, SLC2A8, IFI27L2,
AC027612.6, ISLR, APBB1, BRF2, RARRES2, ANKRD13B, RAMP1, TLE4, HHIPL1, LINC02572, GSTM5, CYP11A1, EBF1, DTX1, FHL3, TSPAN4, RASA4B, RIN1, FBXO17, FABP5, ASPHD1, REM1, GLIPR2, ZBTB16, CFD,
RP11-231P20.6, GP1BB, NRSN2, FKBP7, OSR2, BTBD19, CALHM2, FXYD5, OLFML3, CARD9, FNDC4, EFS, PDLIM4, AGAP2, CSDC2, DLGAP4, PRRT2, NUMBL, CDC42EP1, HAAO, EFEMP2, S100A6, CDKN2C, NDN, BRINP1,
POLR1H, ZCCHC24, ENHO, NIFK, CATSPERZ, SYDE1, CYP21A2, IGFBP2, IGFBP6, COPZ2, CAVIN3, NRXN2, TCEAL1, NKAIN3, SAMD11, FOXL2, KCTD11, GPR162, FAH, GPX7, IP6K3, GAL3ST4, TCEAL4, INAFM1, KLK8,
S100A4, KCNK4, ZBTB46, MAMSTR, PROK1, FBLN7, SLC38A5, THG1L, NCDN, PLCD1, PRSS21, CCDC184, KIF26A, TMEM35B, ZNF703, SNHG32, RAB34, RP11-89K11.1, RPS8, CDC42EP2, RRAS, WHR1, SIX5, RNF25, PALM,
PEMT, CLEC3B, FXYD6, MEIS3, CCDC85B, WNT2, PTH1R, PRAF2, RTN2, GPBAR1, TOP1MT, AVPI1, SLC7A8, EVA1B, PCOLCE, RTL8C, BCORL1, MAGED4B, SYNGR1, STMN3, SEC61B, RNF26, POLR1F, NR1D1, S100A3,
MNT, C2, SHISA4, VAMP5, MYL3, TMEM204, COLEC11, NRM, MAPK12, RAB3A, TUBB3, KRT10, APOE, CMTM3, ATP1B2, NXN, RPL36A, ST6GALNAC4, MFGE8, HOXA7, ARID5A, CLIP3, PLEKHO1, KCNAB3, RPLP2,
LIMD2, PELI3, RIPOR1, EVA1C, A1BG, TWIST2, DOLK, RPL10, C15orf61, MRPS9, UBE2L6, FKBP11, AP2A1, LDB2, LARP6, CCDC86, CORO2B, SMARCD3, PTGDS, PIANP, CENPO, TREH, CUEDC2, NOB1, MYG1,
LDOC1, AHDC1, NACAD, IFITM1, ASMTL, THY1, EFHD1, TSPAN9, IFITM2, STAR, SLC15A3, PODNL1, BPIFA2, LMCD1, MRPL36, PHYHIP, MRGPRF, CORO6, RPS15A, SRRM3, AC012314.1, AC012314.2, AC012314.3, AC012314.4, AC012314.5,
AC012314.6, HECW1, GPR153, LRPAP1, DIRAS1, BICD2, LINGO2, RP11-822E23.6, RPS4XP16, CTSF, CHCHD10, TMEM59L, GFM1, DUS2, C1QTNF6, SCARA5, RGS16, HCFC1R1, RBMX2, IFFO1, PCBP4, PINLYP, HIC1, VASN, HSPB2-C11orf52,
EEF2KMT, CDK4, HPSE2, RPL37A, PNMA6A, PAGE4, AL589743.1, KCTD17, PKIG, ZNF385A, IL15RA, KCNIP3, SYTL4, P4HA2, PROCR, C1QTNF4, LAG3, NAB2, AK1, NEXN, AIP, RPRM, NT5C3B, ALKBH2, GPX8
